H3K4me1_Mobilized CD34 Primary Cells (part 2 of 3)
Homo sapiens, Harmonizome dataset Roadmap Epigenomics Histone Modification Site Profiles

Set type: histone modification site profile
Association: gene-histone modification site profile associations by modification of histone near gene in cell or tissue
Measurement: histone DNA-binding by ChIP-seq

Genes, continued:
GRIA4, GRIK1, GRIN1, GRIN2C, GRIN2D, GRIPAP1, GRK4, GRM2, GRM7, GRM8, GRN, GRPEL1, GRTP1, GRWD1, GSAP, GSC2, GSG1L, GSK3A, GSPT1, GSS, GSTA4, GSTCD, GSTM1, GSTM3, GSTM5,
GSTO1, GSTT1, GSTZ1, GSX1, GTF2A2, GTF2E1, GTF2F1, GTF2F2, GTF2H1, GTF2H3, GTF2H5, GTF2IRD1, GTF3C1, GTPBP10, GTPBP2, GTPBP4, GTPBP8, GUCD1, GUCY1A2, GUCY2D, GUCY2EP, GUSBP5, GXYLT1, GXYLT2, GYG1,
GYS1, H1-10, H1-10-AS1, H2AC20, H2BC10, H2BC21, H2BC26, H2BC5, H3C11, H4C1, H4C3, H4C4, HAAO, HABP4, HACD2, HACL1, HADHA, HADHB, HAGH, HAL, HAMP, HAP1, HAR1B, HARS1, HARS2,
HAUS1, HAUS4, HAUS6, HAUS8, HAVCR2, HAX1, HBBP1, HBEGF, HBM, HCFC2, HCG25, HCK, HCLS1, HCN1, HCN2, HCN3, HCRTR1, HDAC1, HDAC11, HDAC3, HDAC9, HDC, HDDC3, HDHD2, HDHD5-AS1,
HDX, HEATR6, HECTD1, HECTD2, HECW1, HELLS, HELQ, HELT, HELZ2, HEMK2, HEPH, HERC3, HERC5, HERC6, HES2, HES5, HES6, HESX1, HEXA, HEXA-AS1, HEXIM2, HEY1, HEYL, HGS, HHIPL1,
HIBADH, HIGD2B, HIP1, HIRA, HIVEP3, HK3, HLA-H, HLA-L, HLCS, HMBOX1, HMCES, HMCN1, HMG20B, HMGA1P7, HMGB2, HMGN2, HMHB1, HMMR, HMOX1, HMSD, HMX1, HNF1A-AS1, HNMT, HNRNPA1L2, HNRNPAB,
HNRNPDL, HNRNPH3, HNRNPK, HNRNPKP3, HNRNPLL, HNRNPUL1, HNRNPUL2, HNRNPUL2-BSCL2, HOMER1, HOMER3, HOOK1, HORMAD2, HOTTIP, HOXA10, HOXA10-HOXA9, HOXA13, HOXA2, HOXB13, HOXB9, HOXC10, HOXD11, HOXD13, HOXD4, HOXD8, HOXD9,
HPCA, HPCAL1, HPCAL4, HPF1, HPRT1, HPS5, HS1BP3, HS3ST2, HS3ST3A1, HS3ST4, HS3ST6, HS6ST1, HS6ST3, HSBP1L1, HSCB, HSD11B1, HSD11B1L, HSD11B2, HSD17B10, HSD17B14, HSD3B7, HSD52, HSDL1, HSDL2, HSF1,
HSF5, HSP90B1, HSPA12A, HSPA12B, HSPA13, HSPA14, HSPA2, HSPA4, HSPA4L, HSPA9, HSPB2, HSPB2-C11orf52, HSPB6, HSPBAP1, HSPBP1, HSPD1, HSPE1, HSPE1-MOB4, HTATIP2, HTATSF1, HTR1B, HTR1E, HTR5A, HTR6, HTR7,
HTRA1, HTRA2, HTRA4, HUNK, HYAL2, HYAL3, HYDIN, HYI, HYKK, HYOU1, HYPK, IAH1, IARS1, ICA1, ICA1L, ICAM1, ICAM2, ICAM3, ICE1, ID2, IDE, IDH3A, IDH3B, IDH3G, IDO1,
IDUA, IFI27L2, IFI44, IFI44L, IFI6, IFIH1, IFIT1, IFNE, IFT140, IFT172, IFT20, IFT22, IFT25, IFT38, IFT52, IFT54, IFT56, IFT57, IFT70A, IFT70B, IFT74, IFT81, IFT88, IGBP1, IGF2BP1,
IGF2R, IGFBP3, IGFBP6, IGFBP7, IGFBPL1, IGHMBP2, IGLON5, IGSF8, IGSF9, IGSF9B, IK, IKZF3, IKZF5, IL10RA, IL12RB1, IL15, IL17RB, IL17RD, IL18BP, IL1A, IL1R2, IL1RAPL2, IL1RN, IL21R, IL23A,
IL27, IL2RB, IL40, IL4I1, IL5RA, IL6, IL7, ILDR1, ILDR2, ILKAP, IMMP1L, IMP4, IMPA1, INA, ING1, ING3, ING4, INGX, INHBA, INHBE, INIP, INO80, INO80E, INPP1, INPP4B,
INPP5B, INPP5K, INSR, INSYN2A, INSYN2B, INTS10, INTS11, INTS13, INTS14, INTS15, INTS4, INTS5, INTS6, INTS6L, INTS7, INTS8, INTS9, INTU, IPCEF1, IPMK, IPO13, IPPK, IQSEC1, IQUB, IRAG1,
IRAK1, IRAK1BP1, IRF2BP2, IRF6, IRF7, IRF8, IRGM, IRGQ, IRS4, IRX1, IRX4, IRX5, IRX6, ISCA1, ISCA2, ISCU, ISG15, ISG20, ISL1, ISLR, ISLR2, ISM1, ISM2, ISY1, ISY1-RAB43,
ISYNA1, ITGA11, ITGA2, ITGA8, ITGAD, ITGAE, ITGAL, ITGB1BP1, ITGB3, ITGB3BP, ITGB4, ITGB5, ITGB8, ITIH1, ITIH5, ITLN1, ITPK1-AS1, ITPKA, ITPKC, ITPR3, ITSN1, IWS1, JAZF1, JAZF1-AS1, JMJD1C,
JMJD7, JMJD7-PLA2G4B, JOSD2, JPH1, JPH2, JPH3, JPT2, JPX, JUN, KANK1, KANK2, KANK3, KANK4, KASH5, KAT5, KATNA1, KATNAL2, KATNBL1, KATNIP, KBTBD11, KBTBD4, KBTBD7, KCNA1, KCNA2, KCNA4,
KCNA5, KCNA6, KCNA7, KCNB2, KCNC1, KCNC4, KCND1, KCND2, KCNE3, KCNE5, KCNF1, KCNG1, KCNG3, KCNH1, KCNH2, KCNH6, KCNIP1, KCNIP2, KCNIP3, KCNIP4, KCNJ11, KCNJ18, KCNJ2, KCNJ3, KCNJ4,
KCNJ5, KCNJ5-AS1, KCNJ8, KCNK10, KCNK12, KCNK13, KCNK15, KCNK3, KCNMA1, KCNMB2, KCNMB4, KCNN2, KCNQ1DN, KCNQ3, KCNQ4, KCNRG, KCNS1, KCNS2, KCNS3, KCNT1, KCNT2, KCNV1, KCTD10, KCTD11, KCTD13,
KCTD14, KCTD15, KCTD16, KCTD17, KCTD18, KCTD19, KCTD21, KCTD8, KCTD9, KDELR3, KDF1, KDM5C, KDM6B, KDM7A, KDR, KHDRBS2, KHDRBS3, KIAA0408, KIAA0586, KIAA0753, KIAA0825, KIAA1143, KIAA1217, KIAA1549, KIAA1614,
KIAA1958, KIF11, KIF12, KIF15, KIF17, KIF18A, KIF18B, KIF19, KIF1A, KIF20A, KIF20B, KIF21A, KIF23, KIF24, KIF26B, KIF3B, KIF4A, KIF5A, KIF5C, KIF6, KIFAP3, KIRREL1, KIRREL2, KIRREL3, KITLG,
KIZ, KL, KLC3, KLC4, KLF11, KLF14, KLF15, KLF4, KLHDC1, KLHDC3, KLHDC9, KLHL22, KLHL24, KLHL25, KLHL26, KLHL27, KLHL28, KLHL3, KLHL32, KLHL34, KLHL8, KLK13, KLRG2, KMO, KMT5A,
KMT5C, KNDC1, KNSTRN, KPNA1, KPNA2, KRABD3, KRABD4, KREMEN1, KRI1, KRIT1, KRT10-AS1, KRT19, KRT222, KRT7, KRT72, KRT8, KRTAP16-1, KRTAP5-1, KY, L2HGDH, L3MBTL1, L3MBTL3, LACC1, LACTB, LAD1,
LAMA3, LAMA4, LAMA5, LAMB1, LAMB2, LAMC1, LAMC2, LAMC3, LAMTOR2, LAMTOR3, LAMTOR5, LANCL1, LAP3, LARP1B, LARP6, LARP7, LARS1, LARS2, LAS1L, LAT, LAX1, LBX2, LCA5, LCE3A, LCMT1,
LDAH, LDB2, LDHC, LDLRAD3, LDOC1, LENG8, LENG9, LETM1, LETMD1, LGALS3, LGALS8-AS1, LGALS9C, LGALSL, LGI2, LGR5, LGR6, LHCGR, LHFPL1, LHFPL2, LHFPL3, LHFPL5, LHPP, LHX1, LHX6, LHX9,
LIAS, LIG1, LILRA1, LILRA2, LILRA5, LILRP2, LIMA1, LIMK1, LIMS1, LIN28A, LIN52, LIN7A, LIN7B, LIN7C, LINC00092, LINC00173, LINC00235, LINC00313, LINC00324, LINC00336, LINC00339, LINC00426, LINC00460, LINC00472, LINC00473,
LINC00475, LINC00482, LINC00518, LINC00526, LINC00574, LINC00597, LINC00652, LINC00685, LINC01465, LINC01546, LINC01550, LINC01558, LINC01963, LINC02693, LINC02716, LINC02870, LINC02872, LINC02880, LINC02909, LINC02913, LINC02915, LINGO3, LINS1, LIPG, LIPT1,
LIPT2, LLGL1, LLGL2, LLPH, LMBRD2, LMCD1, LMF1, LMF2, LMNTD2, LMOD1, LMTK1, LNPEP, LNPK, LNX1, LNX2, LOC100128398, LOC100128593, LOC100129361, LOC100129518, LOC100129620, LOC100130093, LOC100130298, LOC100130451, LOC100130880, LOC100130950,
LOC100130987, LOC100131347, LOC100131496, LOC100132356, LOC100134868, LOC100240735, LOC100270746, LOC100270804, LOC100272217, LOC100287015, LOC100287042, LOC100287944, LOC100288069, LOC100288974, LOC100294362, LOC100335030, LOC100379224, LOC100499484, LOC100505622, LOC100505658, LOC100505715, LOC100506023, LOC100506368, LOC100506388, LOC100506469,
LOC100507053, LOC100507156, LOC100507250, LOC100507462, LOC100507501, LOC100507557, LOC100507600, LOC100630918, LOC100631378, LOC148413, LOC149950, LOC150776, LOC151475, LOC151484, LOC153684, LOC154872, LOC155060, LOC200726, LOC200772, LOC257396, LOC283194, LOC283335, LOC283731, LOC283922, LOC284648,
LOC284798, LOC284837, LOC285626, LOC285629, LOC286189, LOC339529, LOC339803, LOC344967, LOC375196, LOC388849, LOC389705, LOC389765, LOC391322, LOC392232, LOC400654, LOC400940, LOC440434, LOC440461, LOC441666, LOC442497, LOC554206, LOC554223, LOC642236, LOC642846, LOC642852,
LOC643201, LOC643339, LOC643387, LOC643542, LOC643770, LOC643923, LOC644145, LOC644554, LOC644656, LOC644961, LOC645434, LOC645513, LOC646903, LOC646999, LOC647323, LOC648987, LOC653653, LOC654342, LOC728024, LOC728084, LOC728175, LOC728392, LOC728613, LOC728730, LOC728739,
LOC728743, LOC728752, LOC728819, LOC729506, LOC729609, LOC730101, LOC730102, LONP1, LONRF3, LOXL3, LOXL4, LPAR1, LPAR2, LPAR3, LPAR5, LPCAT1, LPCAT4, LPGAT1, LPIN3, LPP-AS2, LRCH1, LRCH2, LRCH4, LRFN3, LRFN5,
LRG1, LRGUK, LRIF1, LRIG2, LRIG3, LRP1, LRP10, LRP11, LRP6, LRRC1, LRRC14B, LRRC17, LRRC23, LRRC27, LRRC28, LRRC3, LRRC36, LRRC38, LRRC3B, LRRC40, LRRC45, LRRC46, LRRC49, LRRC70, LRRC71,
LRRC73, LRRC75A, LRRC75B, LRRC8E, LRRCC1, LRRFIP1, LRRIQ1, LRRK2, LRSAM1, LRTM2, LRTOMT, LRWD1, LSM12, LSM3, LSR, LSS, LTAP1, LTBP1, LTBP2, LTBR, LTC4S, LTF, LTV1, LUZP2, LUZP6,
LVRN, LY6E, LY6K, LY96, LYAR, LYPD5, LYPD6, LYPD6B, LYRM2, LYRM4, LYRM9, LYSET, LYSMD1, LYSMD3, LYST, LYZ, LZTR1, MAB21L1, MACF1, MACROD1, MAD2L1, MAD2L1BP, MADCAM1, MAF1, MAFB,
MAGED2, MAGEF1, MAGEH1, MAGEL2, MAGI1, MAGI2, MAGI2-AS3, MAIP1, MAK, MAK16, MAL2, MALAT1, MALT1, MAMLD1, MAN1B1, MAN1C1, MAN2A2, MAN2B2, MAN2C1, MANEA, MANEAL, MANF, MANSC1, MAOA, MAOB,
MAP1LC3B2, MAP1LC3C, MAP1S, MAP2, MAP2K4, MAP2K5, MAP3K10, MAP3K13, MAP3K6, MAP3K9, MAP4K3, MAP6, MAP7D1, MAP7D2, MAP9, MAPK10, MAPK11, MAPK12, MAPK15, MAPK3, MAPK4, MAPK8IP1, MAPK8IP2, MAPK9, MAPKAP1,
MAPKAPK5, MAPKAPK5-AS1, MAPRE3, MARCHF10, MARCHF11, MARCHF4, MARCKS, MARCO, MARK1, MARK2P9, MARK4, MARS1, MARVELD2, MARVELD3, MASTL, MAT1A, MAT2A, MATCAP1, MATN2, MATN3, MAU2, MB21D2, MBD4, MBLAC1, MBLAC2,
MBOAT2, MBOAT4, MBOAT7, MC1R, MC4R, MCC, MCEE, MCF2L, MCF2L-AS1, MCF2L2, MCHR1, MCHR2, MCL1, MCM10, MCM3, MCM3AP-AS1, MCM4, MCM5, MCM8, MCMBP, MCMDC2, MCOLN3, MCPH1, MCRS1, MCTP1,
MDFI, MDGA2, MDH2, MDK, MDM2, ME2, ME3, MECR, MED10, MED14, MED16, MED19, MED22, MED23, MED25, MED29, MED30, MED6, MED8, MEF2A, MEF2B, MEGF10, MEGF11, MEGF6, MEIOC,
MELK, MELTF-AS1, MEOX1, MEOX2, MEPCE, MERTK, MESP1, MESP2, MET, METAP1D, METAP2, METRN, METTL1, METTL14, METTL15, METTL18, METTL22, METTL24, METTL25, METTL26, METTL2A, METTL2B, METTL4, MEX3A, MEX3D,
MFAP3, MFAP3L, MFN1, MFSD12, MFSD2A, MFSD6L, MFSD8, MGAT4A, MGAT5B, MGC72080, MGMT, MGP, MIA3, MICAL1, MICAL2, MICAL3, MICALL2, MICU3, MID2, MIER1, MIER3, MIF4GD, MIIP, MIMS1, MIMT1,
MIPOL1, MIR100HG, MIR101-2, MIR1181, MIR1204, MIR1207, MIR1247, MIR1248, MIR1258, MIR1282, MIR1284, MIR1292, MIR132, MIR145, MIR152, MIR1538, MIR15B, MIR16-2, MIR181B2, MIR181C, MIR181D, MIR182, MIR190B, MIR1915HG, MIR199B,
MIR210HG, MIR2110, MIR2114, MIR212, MIR2277, MIR2682, MIR3136, MIR3148, MIR3153, MIR3154, MIR3165, MIR3178, MIR3185, MIR3199-1, MIR3199-2, MIR31HG, MIR326, MIR34B, MIR34C, MIR3615, MIR3652, MIR3655, MIR3665, MIR3680-1, MIR3684,
MIR3688-2, MIR3690, MIR374A, MIR375, MIR3941, MIR424, MIR4257, MIR4280, MIR4295, MIR4309, MIR4322, MIR4435-1, MIR4435-2, MIR4442, MIR4453, MIR4453HG, MIR4482, MIR4505, MIR4520-1, MIR4520-2, MIR4526, MIR4533, MIR4536-1, MIR4634, MIR4651,
MIR4672, MIR4675, MIR4678, MIR4683, MIR4703, MIR4706, MIR4707, MIR4734, MIR4740, MIR4748, MIR4754, MIR4757, MIR4767, MIR4777, MIR4783, MIR4787, MIR4792, MIR545, MIR548AN, MIR548C, MIR548Z, MIR564, MIR574, MIR596, MIR600,
MIR609, MIR611, MIR615, MIR623, MIR628, MIR759, MIR760, MIR802, MIR873, MIR9-2, MIR933, MIS12, MIS18A, MISO1, MITD1, MITF, MIX23, MIXL1, MKKS, MKNK1, MKRN1, MKRN2, MLF1, MLF2, MLH3,
MLNR, MLPH, MLYCD, MMAA, MMAB, MMD2, MME, MMGT1, MMP16, MMP2, MMP24, MMP28, MMP7, MMP9, MMRN1, MMUT, MN1, MND1, MNX1, MOAP1, MOB1A, MOB4, MOCOS, MOCS1, MOCS2,
MOCS3, MOGAT1, MON1A, MORC2, MORF4L2, MORN1, MORN2, MOS, MOSMO, MOSPD1, MOSPD2, MOXD1, MPC1, MPC2, MPEG1, MPG, MPHOSPH10, MPHOSPH6, MPI, MPND, MPP3, MPP7, MPPE1, MPPED1, MPPED2,
MPV17, MPV17L, MPV17L2, MPZL1, MPZL2, MPZL3, MRAP2, MRC2, MRE11, MRFAP1, MRGPRF, MRGPRX2, MRI1, MRM1, MRM3, MRNIP, MROH8, MRPL11, MRPL15, MRPL18, MRPL2, MRPL20, MRPL21, MRPL23-AS1, MRPL27,
MRPL28, MRPL3, MRPL30, MRPL36, MRPL38, MRPL39, MRPL4, MRPL43, MRPL46, MRPL49, MRPL50, MRPL55, MRPL57, MRPL58, MRPL9, MRPS11, MRPS12, MRPS14, MRPS15, MRPS16, MRPS17, MRPS18C, MRPS2, MRPS24, MRPS26,
MRPS27, MRPS30, MRPS35, MRPS7, MRPS9, MRRF, MRS2, MRTFA, MRTFB, MS4A4A, MS4A7, MS4A8, MSANTD2, MSC, MSH2, MSH3, MSI1, MSL3B, MSRB1, MST1, MST1P2, MSTO2P, MSX2, MT1A, MT1DP,
MT1F, MT1JP, MT1L, MT1M, MT2A, MTA3, MTARC1, MTARC2, MTCL3, MTCP1, MTERF1, MTERF2, MTFR1L, MTFR2, MTG2, MTHFD1, MTHFD2L, MTHFS, MTHFSD, MTIF2, MTMR2, MTMR7, MTMR8, MTMR9, MTNR1A,
MTO1, MTPN, MTREX, MTRF1, MTRR, MTUS1, MTX1, MTX3, MUM1, MUTYH, MVB12A, MVD, MVK, MX1, MXD4, MXRA8, MYADM, MYBBP1A, MYBL1, MYBPH, MYCBP, MYCBPAP, MYCL, MYCN, MYD88,
MYH10, MYH11, MYH14, MYH16, MYH7B, MYL9, MYO15B, MYO1B, MYO1D, MYO5A, MYO5B, MYO6, MYO9A, MYOCD, MYOD1, MYOF, MYOM2, MYOM3, MYRF, MYRIP, MYZAP, MZB1, MZF1, MZT1, MZT2A,
MZT2B, N4BP2, N4BP2L1, NAA15, NAA38, NAA50, NAA60, NAA80, NAALAD2, NACAD, NACC1, NAGA, NAGPA, NAIF1, NALCN, NALF1, NALF2, NAP1L5, NAPRT, NARS2, NAT16, NAT8, NATD1, NAV1, NAXE,
NBN, NBPF1, NBPF10, NBR2, NCAM2, NCAPD2, NCAPD3, NCAPG, NCAPH2, NCBP1, NCBP2, NCBP3, NCF2, NCK1, NCKIPSD, NCOA7, NCOR1, NCR1, NCS1, NDC80, NDFIP1, NDFIP2, NDN, NDNF, NDP,
NDST1, NDUFA11, NDUFA12, NDUFA13, NDUFA2, NDUFA6, NDUFA9, NDUFAF1, NDUFAF2, NDUFAF4, NDUFAF5, NDUFAF6, NDUFAF7, NDUFAF8, NDUFB11, NDUFB2, NDUFB5, NDUFB9, NDUFS3, NDUFS5, NDUFS7, NDUFS8, NDUFV3, NEBL, NECAB1,
NECAB3, NECTIN1, NECTIN3, NEFH, NEFL, NEFM, NEGR1, NEIL2, NEK10, NEK2, NEK3, NEK5, NELFB, NELL1, NEMP1, NENF, NEO1, NES, NET1, NEU1, NEU3, NEURL1, NEURL3, NEUROG1, NEUROG2,
NEUROG3, NEXN, NF1, NFASC, NFAT5, NFATC2, NFATC3, NFIX, NFKBIB, NFKBIE, NFKBIZ, NFRKB, NFXL1, NGDN, NGF, NGLY1, NHEJ1, NHERF1, NHLRC1, NHLRC2, NHLRC3, NHSL1, NHSL2, NIBAN3, NICN1,
NICOL1, NID2, NIF3L1, NIFK, NINL, NIP7, NIPA2, NIPAL1, NIPAL3, NIPAL4, NIPSNAP1, NIPSNAP2, NIPSNAP3A, NIPSNAP3B, NIT2, NKAIN1, NKAIN3, NKAP, NKAPD1, NKAPL, NKD1, NKD2, NKIRAS1, NKX2-1, NKX2-5,
NKX2-8, NKX3-1, NKX6-1, NKX6-2, NKX6-3, NLE1, NLGN2, NLN, NLRC3, NLRP12, NLRP14, NLRX1, NMB, NMBR, NME1, NME1-NME2, NME5, NME6, NMRAL2P, NMRK1, NMRK2, NMU, NMUR1, NNAT, NNT,
NOC4L, NODAL, NOL3, NOL4, NOL6, NOL7, NOL8, NOL9, NOLC1, NONO, NOP14, NOP16, NOP2, NOP53, NOP56, NOPCHAP1, NOS1AP, NOTO, NOVA1, NOXA1, NPAS1, NPAS2, NPAS3, NPBWR1, NPC1,
NPFFR1, NPFFR2, NPHP1, NPHS2, NPL, NPLOC4, NPM2, NPNT, NPPC, NPRL3, NPTX1, NPTXR, NPY, NPY1R, NPY2R, NPY4R, NPY5R, NQO1, NQO2, NR0B1, NR1H2, NR1H3, NR1I2, NR2C2, NR2C2AP,
NR2F6, NR4A3, NRBF2, NRCAM, NRDE2, NRG1, NRG3, NRIP2, NRP2, NRSN1, NRXN1, NSD1, NSDHL, NSFL1C, NSL1, NSMCE1, NSMCE3, NSUN2, NSUN5, NSUN7, NT5C1A, NT5C3B, NT5DC2, NT5DC3, NT5M,
NTAN1, NTAQ1, NTHL1, NTN4, NTRK1, NTRK3, NTSR1, NTSR2, NUB1, NUBP1, NUDCD1, NUDCD2, NUDT12, NUDT14, NUDT15, NUDT16L1, NUDT16L2P, NUDT17, NUDT18, NUDT2, NUDT21, NUDT22, NUDT3, NUDT5, NUDT6,
NUF2, NUFIP1, NUFIP2, NUMBL, NUP107, NUP133, NUP160, NUP188, NUP205, NUP54, NUP62, NUP62CL, NUP85, NUP88, NUSAP1, NWD1, NWD2, NXF1, NXN, NXPE3, NXPH1, NXPH2, NXPH4, NXT1, OAF,
OAS3, OASL, OAT, OAZ3, OBI1, OBSL1, OCEL1, ODAD2, ODC1, ODF2L, OFD1, OGDHL, OGFOD1, OGFOD3, OGN, OIP5, OLFM1, OLFML2A, OLFML2B, OLFML3, OPA3, OPHN1, OPLAH, OPRD1, OPRK1,
OPTN, OR1E2, OR1F2P, OR2B6, OR2T4, OR4D2, OR4N5, ORC1, ORC2, ORC3, ORC4, ORC6, ORMDL1, ORMDL3, OS9, OSBP2, OSBPL3, OSBPL5, OSBPL6, OSGEPL1, OSMR, OSR2, OSTM1, OTOP1, OTOP2,
OTP, OTUD1, OTULINL, OVOL1, OVOL2, OXCT1, OXER1, OXLD1, OXNAD1, OXSR1, P2RX1, P2RX5, P2RX5-TAX1BP3, P2RX6, P2RX6P, P2RY10, P2RY2, P2RY6, P3H4, P4HA1, P4HA2, P4HA3, PAAF1, PABPC4L, PABPN1,
PACC1, PACRGL, PACS1, PACSIN1, PACSIN3, PADI3, PAF1, PAFAH1B3, PAH, PAIP1, PAK1, PAK1IP1, PAK5, PAK6-AS1, PALB2, PALM2AKAP2, PALM3, PAM, PAM16, PAMR1, PAN2, PANK1, PAPSS2, PAQR3, PAQR5,
PAQR9, PARD3, PARD3B, PARD6B, PARP14, PARP15, PARP2, PARP8, PARP9, PARPBP, PARS2, PARVA, PARVG, PASK, PATJ, PATL1, PATL2, PAX1, PAXBP1, PAXIP1, PBK, PBLD, PBX4, PC, PCBP1,
PCBP1-AS1, PCBP4, PCCA, PCDH1, PCDH10, PCDH17, PCDH19, PCDH7, PCDH8, PCDHAC1, PCDHGB3, PCDHGC3, PCDHGC4, PCED1A, PCED1B, PCGF2, PCGF6, PCID2, PCLO, PCNA-AS1, PCOLCE2, PCOTH, PCP4L1, PCSK4, PCSK7,
PCSK9, PCYOX1, PDAP1, PDCD10, PDCD11, PDCD2, PDCD2L, PDCD6IP, PDCL3, PDE1A, PDE1B, PDE1C, PDE3A, PDE4DIP, PDE6D, PDE6G, PDE7B, PDE8B, PDGFA, PDGFC, PDGFRB, PDGFRL, PDHA1, PDHB, PDHX,
PDIA4, PDIA5, PDK1, PDK4, PDLIM2, PDLIM3, PDLIM5, PDLIM7, PDP1, PDPN, PDSS1, PDSS2, PDX1, PDXDC2P-NPIPB14P, PDXK, PDZD11, PDZD9, PDZRN3, PDZRN4, PEA15, PECR, PEG10, PEG3, PELO, PEMT,
PENK, PEPD, PER2, PERP, PET100, PEX11A, PEX13, PEX2, PEX26, PEX3, PEX5, PEX5L, PEX7, PF4, PF4V1, PFAS, PFKFB2, PFKFB4, PFKL, PFKM, PFN2, PFN4, PGAM1, PGAM2, PGAP1,
PGAP3, PGBD1, PGBD4, PGCKA1, PGGHG, PGGT1B, PGLYRP1, PGLYRP2, PGM1, PGM2, PGM2L1, PGM3, PGRMC2, PHACTR2, PHACTR4, PHB1, PHB2, PHC1, PHF10, PHF11, PHF13, PHF19, PHF24, PHF5A, PHF8,
PHGR1, PHKA1, PHLDA1, PHLDB3, PHOSPHO1, PHOSPHO2, PHOSPHO2-KLHL23, PHOX2A, PHTF1, PI16, PIANP, PIAS3, PICK1, PIEZO2, PIGA, PIGB, PIGF, PIGG, PIGH, PIGK, PIGM, PIGX, PIGZ, PIH1D1, PIH1D2,
PIK3R5, PIK3R6, PILRB, PIMREG, PIN4, PINK1, PINX1, PIP4K2C, PIP4P1, PIP4P2, PIP5KL1, PIPOX, PIR, PITHD1, PITPNB, PITPNM3, PITX3, PJA2, PKD1L3, PKDCC, PKHD1L1, PKIA, PKN1, PKN2, PKN3,
PKP1, PKP2, PLA2G12A, PLA2G4C, PLA2R1, PLAAT1, PLAAT3, PLAAT5, PLAC9, PLAG1, PLAGL1, PLAT, PLBD1, PLBD2, PLCD3, PLCE1, PLCG1, PLCH1, PLCL1, PLD1, PLD3, PLD5, PLEKHA1, PLEKHA3, PLEKHA7,
PLEKHD1, PLEKHF1, PLEKHF2, PLEKHG1, PLEKHG3, PLEKHH1, PLEKHH2, PLEKHH3, PLEKHM1P1, PLEKHM3, PLEKHO2, PLGRKT, PLIN3, PLIN5, PLK2, PLK4, PLK5, PLLP, PLOD1, PLPP4, PLPP5, PLPP6, PLPPR1, PLPPR4, PLPPR5,
PLRG1, PLTP, PLXDC2, PLXNA2, PLXNA3, PLXNA4, PM20D1, PM20D2, PMEL, PMEPA1, PMM1, PMM2, PMPCA, PMS1, PMS2, PMS2P1, PMS2P3, PMS2P4, PNMA2, PNMA3, PNMA8A, PNMT, PNO1, PNPLA3, PNPLA4,
PNPLA5, PNPLA7, PNPO, PNPT1, PNRC2, POC1A, POC1B, POC1B-GALNT4, PODNL1, PODXL, POGLUT3, POLA2, POLDIP2, POLE4, POLH, POLK, POLL, POLQ, POLR1A, POLR1C, POLR1E, POLR2B, POLR2F, POLR2I, POLR2J4,
POLR2K, POLR3D, POLR3F, POLR3G, POLR3K, POM121, POM121C, POM121L2, POMC, POMGNT2, POMK, POMP, POMT1, POMT2, PON2, PON3, POP1, POP4, POP5, POP7, POPDC1, POPDC3, POR, PORCN, POT1,
POU2AF1, POU2AF3, POU2F2, POU3F1, POU3F2, POU4F2, POU4F3, PP12613, PPA1, PPARA, PPARG, PPARGC1A, PPAT, PPCS, PPDPF, PPFIA2, PPIB, PPIC, PPID, PPIF, PPIH, PPIL1, PPIL3, PPIL6, PPM1J,
PPM1M, PPME1, PPP1R13B, PPP1R14B, PPP1R16B, PPP1R1A, PPP1R36, PPP1R37, PPP1R3C, PPP1R3G, PPP1R42, PPP1R7, PPP2R2C, PPP2R3A, PPP2R3B, PPP2R3C, PPP2R5C, PPP2R5E, PPP6R2, PPWD1, PRCP, PRDM1, PRDM11, PRDM14, PRDM5,
PRDM6, PRDX1, PRDX4, PRDX5, PRDX6, PREB, PRELID1, PRF1, PRG2, PRH1-PRR4, PRICKLE1, PRICKLE2, PRIM2, PRIMA1, PRKAA2, PRKAB1, PRKACB, PRKAG1, PRKAG2, PRKAR1B, PRKAR2A, PRKCA, PRKCB, PRKCD, PRKCE,
PRKCSH, PRKCZ, PRKD1, PRKDC, PRKN, PRKRIP1, PRLHR, PRMT5, PRMT7, PRMT9, PROCA1, PRODH, PRORP, PROSER1, PROSER3, PROX1, PRPF3, PRPF31, PRPF38A, PRPF4, PRPS1, PRPS2, PRPSAP1, PRPSAP2, PRR14
